Organism: Homo sapiens
Source: Harmonizome
Phenotype-causing gene mutations of human phenotypes from disease knowledgebases

peripheral vitreoretinal degeneration: P3H2
congenital neutropenia: GFI1, WAS
  A form of neutropenia with congenital onset. (Human Phenotype Ontology, HP_0005549)
accelerated bone age after puberty: TRPS1
abnormality of the pectoral muscle: LMX1B, SALL4
  An abnormality of the pectoral muscle, comprising the pectoralis major, a thick, fan-shaped muscle of the anterior chest and the pectoralis minor, a thin, triangular muscle situated underneath the pectoralis major. (Human Phenotype Ontology, HP_0011957)
abnormal calcification of the carpal bones: DDR2, EBP
intermittent hyperpnea at rest: SUCLG1
abnormality of the epididymis: BTK, CREBBP, DHH, UNG, VHL
  An abnormality of the epididymis. (Human Phenotype Ontology, HP_0009714)
susceptibility to chickenpox: RMRP
hand muscle weakness: BSCL2, GARS1, MYH7
  Reduced strength of the musculature of the hand. (Human Phenotype Ontology, HP_0030237)
abnormality of the epiphyses of the 5th finger: BMP2, BMPR1B, GDF5
  Abnormality of one or all of the epiphyses of the proximal, middle, and distal phalanges of the 5th finger. (Human Phenotype Ontology, HP_0009152)
hypoplasia of the ventral pons: VRK1
  Underdevelopment of the ventral portion of the pons. (Human Phenotype Ontology, HP_0006850)
clavicular sclerosis: LRP5
  An increase in bone density within the clavicle. (Human Phenotype Ontology, HP_0100923)
facial capillary hemangioma: DHCR7, ESCO2, GLI3, MGAT2, OFD1, RECQL4
increased intracellular sodium: STOM
  An abnormally increased sodium concentration in the cytosol. (Human Phenotype Ontology, HP_0003575)
calcification of the auricular cartilage: HGD, MGP, ZBTB20
  Ossification affecting the external ear cartilage. (Human Phenotype Ontology, HP_0005103)
hypomature dental enamel: WDR72
  A form of hypomineralization of enamel characterized by a chalky appearance of the enamel with orange, brown, or white color. (Human Phenotype Ontology, HP_0011085)
abnormality of central somatosensory evoked potentials: CYP27A1
absent nipple: EDA, EDARADD, FIG4, TP63
  Congenital failure to develop, and absence of, the nipple. (Human Phenotype Ontology, HP_0002561)
spinal instability: NOTCH2
abnormality of the sacroiliac joint: FGFR3, GPC3, SBDS, SLC26A2, TNFRSF1A
  An anomaly of the sacroiliac joint. (Human Phenotype Ontology, HP_0100781)
partial duplication of the distal phalanges of the hand: CANT1, FGFR2, KIF7, TWIST1
  A partial duplication, depending on severity leading to a broad or bifid appearance, affecting one or more of the distal phalanges of the hand. As opposed to a complete duplication there is still a variable degree of fusion between the duplicated bones. (Human Phenotype Ontology, HP_0010004)
abnormality of the hamate bone: ATP7A, EVC, EVC2, FGFR3, FLNA
short diaphyses: LBR
absent vertebral body mineralization: COL2A1
  A lack of bone mineralization of the vertebral bodies. (Human Phenotype Ontology, HP_0004605)
elevated tissue non-specific alkaline phosphatase: SLC34A1, VCP
  An abnormally increased level of alkaline phosphatase, tissue-nonspecific isozyme in the blood. (Human Phenotype Ontology, HP_0010679)
gonadotropin deficiency: CHD7, FGFR1, LHX3, SEMA3E
  A reduced ability to secrete gonadotropins, which are protein hormones secreted by gonadotrope cells of the anterior pituitary gland, including the hormones follitropin (FSH) and luteinizing hormone (LH). (Human Phenotype Ontology, HP_0008213)
triangular epiphysis of the proximal phalanx of the 2nd finger: GDF5
elevated circulating catecholamine level: SDHC, SDHD
  An abnormal increase in catecholamine concentration in the blood. (Human Phenotype Ontology, HP_0003334)
elevated levels of phytanic acid: PEX2, PEX7, PHYH
  An abnormal elevation of phytanic acid. (Human Phenotype Ontology, HP_0010571)
hypoplastic inferior ilia: PCYT1A

Collection: HPO Gene-Disease Associations
